Lymphatic Malformation 13
Rattus norvegicus, Rat Genome Database disease ontology annotations

A disease characterized by the presence of nonimmune hydrops fetalis which often resolves with age. Caused by homozygous mutation in the THSD1 gene on chromosome 13q14.

Identifier: DOID:9008230
Synonyms: HYDROPS FETALIS, NONIMMUNE, WITH CARDIAC DEFECTS AND HEMANGIOMAS; LMPHM13
Parent terms: is a hereditary lymphedema; is a Hydrops Fetalis
Evidence codes: ISO sequence orthology

Genes annotated directly (1):
- Thsd1 (thrombospondin type 1 domain containing 1): ISO from OMIM; ISO from ClinVar PMID:25741868
